Organism: Homo sapiens
Source: ChEA3 tissue library, muscle
Content: genes co-expressed with the factor in samples of this tissue

Co-expressed genes (300):
LRRN1 VASH2 CXCL13 DCLK1 MEGF10 GABRR1 CASQ2 JAM2 GJD4 BCAS1 MTURN ST8SIA2 ELAVL2 KIF5B KLF12 MOB1B CCDC54 MYOG IL20RA KISS1 RASSF4 FGF4 ZBTB7C HEYL F13A1
KCNMB2 MYMK DPYSL5 PPM1E MYBPH GPSM2 SGCD ADGRA1 ITGA6 PREPL PACSIN1 CTDSPL NES SHISA2 CT55 EXOG KCNA10 MAP3K7CL KLF5 JPT1 FOLR1 INPP4B C6orf118 THSD1 CLSTN2
CH507-42P11.2 PKP1 OLFML2A C1QL4 TAS1R1 TMEM169 TTC24 KIAA1549 ENO1P2 TRAF6 SETD7 MAP3K7 KIF24 AGPAT5 HES6 SPATS2L SOHLH2 RNF126P1 ZNF106 OR13C6P PGBD5 PURB PIPOX REEP1 PHOSPHO1
MRAS LZTS1 CCDC88A ADGRG5 ABLIM3 RAB15 AQP3 HTR3E RLN2 CEACAM16 SPAG6 AIF1L PRUNE2 VPS36 EIF2AP4 TUBA1A NCAM1 RP11-795H16.2 FCHSD2 SLFN14 ANKRD66 CDK5R1 RASGRF1 ERBB3 MEP1B
RSPH1 CCNY COL24A1 RP11-400G3.5 TNMD GRAMD2B AZIN2 C1orf105 MEF2C MMP11 KERA C7orf33 HNRNPA3P11 HNRNPCL4 RP11-382N13.3 KRT28 LMO7 EGLN3 RP11-613M5.1 RP11-638L3.4 SETP7 IFITM5 MAL GBA3 GRK1
AC015922.5 HNRNPA1P12 FLVCR2 YPEL5P3 TM4SF4 TAMALIN GSTA7P RP11-339F13.2 RP11-453E17.4 CH17-39B16.2 CHCHD3P3 ALDOB CHRD PKD2L1 HBZP1 UGT1A9 SLC2A7 RP11-644F5.15 ABCG2 CALR3 TTLL7 RB1 RP11-435I10.5 FAM180B CSH1
DMC1 ABHD17AP4 C1QTNF3 CNOT6L LFNG XXBAC-B33L19.15 MIA-RAB4B PLEKHG5 ICOSLG POU2F3 CHRNA1 SHF IMPG2 SYTL2 SNAPC5P1 CTD-2006C1.10 FSCN1P1 WWTR1 CDK18 RC3H2 AC092066.6 OSGIN2 CGA CASP3 ASH2LP1
TRBV30 CTD-2561J22.3 HMGB3P2 RBM43P1 SUMO1P4 CPA5 RPS3AP33 CDC14A SDR42E2 AP001258.5 MAP1A DLG2 KCNE5 CTD-2195M15.1 KRT80 AC010878.3 SP5 C12orf42 CTD-2158P22.1 RTN4 EEF1E1-BLOC1S5 GFRA1 MYH8 U91328.2 MMP13
RP11-386I14.3 TUBB6 ZBED5 SOX1 CHRNG CASD1 AFAP1L1 CXCL17 EXOC5 PLEKHG7 ADAMTS7P3 CYRIA CLIC4 RFPL4AP6 CHIT1 SEPTIN4 PTPRR DR1 CREB3L3 DDX11L16 KIF2A C21orf91 AC255093.1 TIAM1 ADAMTS7P1
CDH15 TMEM72 USP17L1 GPC2 UBTD2 RP11-290H9.2 UGT1A10 KRT17P1 TRAT1 AGPS UTS2R RP11-430A19.2 PNMA8A LDLRAD3 EML6 CFAP210 ARNT2 MTX3 IGSF23 PAQR5 IGSF1 AIRE NOL11 GALNT17 ZNF300
RP11-446E24.4 FCGR2A MYH3 ZNF559 RP11-108O10.8 RP11-727F15.14 CHRM4 TRMT112P5 TRIM51JP MS4A5 BCLAF1 RPL7P46 TSPAN33 QTMAN CDV3 MFAP3L WDR38 TULP1 KCNA6 IGSF22 RP11-305B6.1 JAM3 KCNH1 COL10A1 DMP1
PNPLA3 FKBP6 HHAT RP11-513O17.1 TTC9 MFN1 LMBRD2 IGFBPL1 ENPP7 TRIM16 VSTM4 HNRNPA1P15 PRKX HAUS6P3 HSPB3 ZNF556 SPRR2G MAPK1 RNF11 PALM2AKAP2 DLX6 CNPY1 CCP110 ZBED8 KREMEN2

Transcription factor: TIGD4 (tigger transposable element derived 4)
